ankyrin repeat binding
Caenorhabditis elegans, Gene Ontology annotations

Binding to an ankyrin repeat of a protein. Ankyrin repeats are tandemly repeated modules of about 33 amino acids; each repeat folds into a helix-loop-helix structure with a beta-hairpin/loop region projecting out from the helices at a 90-degree angle, and repeats stack to form an L-shaped structure.

Identifier: GO:0071532
Synonyms: ANK repeat binding
Parent terms: is a protein domain specific binding
Aspect: molecular function
Evidence codes: IMP mutant phenotype

Genes annotated directly (3):
- rab-10 (Ras-related protein Rab-10): enables, IMP (has input cnt-1) PMID:22869721
- rab-35 (Ras-related protein Rab-35): enables, IMP (has input cnt-1) PMID:22869721
- rab-8 (Ras-related protein Rab-8A): enables, IMP (has input cnt-1) PMID:22869721
